Organism: Rattus norvegicus
Source: NCI-Nature Pathway Interaction Database, Enrichment Map gene sets
Note: members projected from human orthologs

Genes (20):
Arr3, Cnga3, Cngb3, Gnat2, Gnb3, Gnb5, Gngt2, Grk1, Guca1a, Guca1b, Gucy2e, Gucy2f, Lrat, Pde6c, Pde6h, Rdh12, Rgs9, Rgs9bp, Rpe65, Slc24a2

Pathway: Visual signal transduction: Cones
